pronephric nephron tubule morphogenesis
Danio rerio, FishEnrichr library Phenotype GeneRIF

Set type: genes linked to the term through PubMed papers that mention both

Genes (14):
daam1a, epcam, irx1b, mecom, mnx2b, notch1a, ocrl, osr1, sim1a, upk3b, vhl, wnt8a, wt1a, wwtr1
